Organism: Homo sapiens
Source: ENCORI (starBase), predicted sites supported by Argonaute CLIP-seq

Targets (213):
AAK1, ABI3BP, ACAP2, ACSL4, ADAMTS5, ALCAM, APPL1, ARAP2, ARFGAP3, ARL1, ASB7, ASH1L, ATXN1L, BLTP3A, BNIP3L, BRD1, BTAF1, BTBD1, BUB1B, BZW1, C6orf62, CALU, CARF, CCDC68, CDC73,
CDCA7, CDK6, CEBPG, CECR2, CGGBP1, CHML, CMTM8, COL5A2, COPS7A, CTDSPL2, CTNNA1, CUX1, DCAF7, DCBLD2, DDHD2, DDX17, DNAJA1, DPP8, DSG2, DYNC1LI2, E2F7, EFNB2, EGFR, EIF1AX, ELL2,
EML1, ENY2, EPC1, EPS15, EXOSC9, FAF2, FAM199X, FAR1, FOLH1, FRS2, FYTTD1, G3BP2, GATAD1, GMPS, GNAQ, GPAM, GPATCH2L, GPCPD1, HAUS6, HECTD2, HIPK2, HIPK3, HLTF, HMGCS1, HNRNPH1,
HS3ST1, HSPA2, ING3, INO80D, INSIG2, IRF4, KIAA1549L, KMT2C, KMT2E, LAMP2, LARP4, LATS1, LCOR, LNPEP, LOX, LPP, LUC7L3, LYSMD3, MAML1, MAP3K7, MARCHF6, MATR3, MEF2C, MEX3C, MGAT4A,
MKLN1, MTF2, NCAM2, NCOA2, NDC1, NEDD4L, NEK7, NFAT5, NR1D2, NR3C1, NREP, NSD1, NSL1, NT5E, NTRK2, OTUD4, OXR1, PABIR2, PACSIN1, PAFAH1B1, PANK3, PCGF5, PCNP, PGM2L1, PHC3,
PITPNA, PKP1, PM20D2, PMP2, PNMA2, PNRC1, PPM1A, PPM1D, PRKACB, PSD3, PTGER4, PTP4A2, PTPN12, RAB12, RAN, RAPH1, RBM12B, RBM7, RC3H1, REEP3, REST, REV3L, RFC1, RHOT1, RIMKLB,
RNF138, RNF2, RNF6, RPRD1A, RPS27L, RRAGD, RUNDC3B, SAMD12, SAR1B, SGIP1, SLC1A2, SLC44A1, SLC4A7, SLC5A3, SLITRK3, SLITRK4, SPAG9, SPCS3, SPRTN, SPRYD7, SRPK2, SRSF10, SRSF3, STAG2, STK4,
SVIP, SYPL1, TAF9B, TAOK1, TBCC, TFAM, TMED5, TMEM168, TMEM41B, TMOD2, TMTC1, TMX1, TOB2, TOMM20, TOR1AIP2, TRAPPC13, TTC14, TTC28, TWSG1, TYW5, UBE2K, UBR3, USP25, UTP23, VAMP4,
VKORC1L1, WASL, ZBTB34, ZDHHC20, ZFAND5, ZFHX3, ZNF106, ZNF12, ZNF273, ZNF333, ZNF41, ZNF827, ZYG11B

microRNA: hsa-miR-3144-3p
